Organism: Arabidopsis thaliana
Source: Gene Ontology annotations
Aspect: biological process
Evidence codes: IBA biological aspect of ancestor; IEA electronic annotation; IEP expression pattern; IGI genetic interaction; IMP mutant phenotype; IPI physical interaction; TAS traceable author statement

Genes annotated directly (47):
- AT1G28160 (Integrase-type DNA-binding superfamily protein): acts upstream of or within, TAS PMID:9687012
- AT1G80580 (Integrase-type DNA-binding superfamily protein): acts upstream of or within, TAS PMID:9687012
- AT3G11100 (sequence-specific DNA binding transcription factor): acts upstream of or within, IMP PMID:27694846
- AT4G18450 (Integrase-type DNA-binding superfamily protein): acts upstream of or within, TAS PMID:9687012 | involved in, IEA
- AT5G05550 (sequence-specific DNA binding transcription factor): acts upstream of or within, IMP PMID:27694846
- AT5G07580 (ethylene-responsive transcription factor): acts upstream of or within, TAS PMID:9687012 | involved in, IEA
- AT5G22270 (uncharacterized protein): involved in, IMP PMID:25330213
- EBP (ethylene-responsive element binding protein): acts upstream of or within, TAS PMID:9159183 | involved in, IEA
- EER5 (proteasome family protein): acts upstream of or within, IPI with EIN2 PMID:18429939
- EIL1 (ETHYLENE-INSENSITIVE3-like 1): acts upstream of or within, TAS PMID:12606727; TAS PMID:9215635 | involved in, IEA
- EIL3 (ETHYLENE-INSENSITIVE3-like 3): acts upstream of or within, TAS PMID:9215635 | involved in, IEA
- EIN2 (NRAMP metal ion transporter family protein): acts upstream of or within, TAS PMID:10381874 | involved in, IMP PMID:28874528; IEA
- EIN3 (Ethylene insensitive 3 family protein): acts upstream of or within, TAS PMID:12606727; IMP PMID:9215635; TAS PMID:9215635 | involved in, IMP PMID:28874528; IEA
- ERF1 (ethylene response factor 1): acts upstream of or within, IGI with EIN3 PMID:9851977; TAS PMID:9851977 | involved in, IEA; IBA
- ERF10 (ERF domain protein 10): acts upstream of or within, TAS PMID:9687012
- ERF11 (ERF domain protein 11): acts upstream of or within, TAS PMID:9687012
- ERF12 (ERF domain protein 12): acts upstream of or within, TAS PMID:9687012
- ERF13 (ethylene-responsive element binding factor 13): acts upstream of or within, TAS PMID:9687012 | involved in, IEA
- ERF14 (Ethylene-responsive element binding factor 14): acts upstream of or within, TAS PMID:9687012 | involved in, IEA
- ERF15 (ethylene-responsive element binding factor 15): acts upstream of or within, TAS PMID:9687012 | involved in, IEA
- ERF2 (ethylene responsive element binding factor 2): acts upstream of or within, TAS PMID:10715325; TAS PMID:9687012 | involved in, IEA
- ERF5 (ethylene responsive element binding factor 5): acts upstream of or within, TAS PMID:10715325; TAS PMID:9687012 | involved in, IEA
- ERF6 (ethylene responsive element binding factor 6): acts upstream of or within, TAS PMID:9687012 | involved in, IEA
- ERF7 (ethylene response factor 7): acts upstream of or within, TAS PMID:9687012
- ERF73 (Integrase-type DNA-binding superfamily protein): acts upstream of or within, IMP PMID:21398256; TAS PMID:9687012 | involved in, IEA
- ERF8 (ethylene response factor 8): acts upstream of or within, TAS PMID:9687012
- ERF9 (erf domain protein 9): acts upstream of or within, TAS PMID:9687012
- ESE1 (Integrase-type DNA-binding superfamily protein): acts upstream of or within, TAS PMID:10715325; TAS PMID:9687012 | involved in, IEA
- ESE3 (Integrase-type DNA-binding superfamily protein): acts upstream of or within, TAS PMID:9687012
- MBF1C (multiprotein bridging factor 1C): acts upstream of or within, TAS PMID:9687012
- MKK9 (MAP kinase kinase 9): acts upstream of or within, IMP PMID:18273012
- ORA59 (octadecanoid-responsive AP2/ERF 59): acts upstream of or within, TAS PMID:9687012 | involved in, IEA
- PLS (polari): acts upstream of or within, IMP PMID:17138700
- RABE1c (RAB GTPase homolog 8A): acts upstream of or within, IEP PMID:12692329
- RAN1 (copper-exporting ATPase / responsive-to-antagonist 1 / copper-transporting ATPase (RAN1)): acts upstream of or within, IMP PMID:10319818; TAS PMID:10381874; TAS PMID:10715325
- RAP2.4 (uncharacterized protein): acts upstream of or within, IMP PMID:20031913
- RBOH F (respiratory burst oxidase protein F): acts upstream of or within, TAS PMID:10381874
- RCD1 (WWE protein-protein interaction domain protein family): acts upstream of or within, IMP PMID:11041881
- REF6 (relative of early flowering 6): acts upstream of or within, IMP PMID:7768447
- RR2 (response regulator 2): acts upstream of or within, IMP PMID:16961732
- SHN1 (Integrase-type DNA-binding superfamily protein): acts upstream of or within, TAS PMID:9687012
- SRT1 (sirtuin 1): acts upstream of or within, IGI with EIN3, SRT2 PMID:29298835
- SRT2 (sirtuin 2): acts upstream of or within, IGI with EIN3, EIN3 PMID:29298835
- TDR1 (Integrase-type DNA-binding superfamily protein): acts upstream of or within, TAS PMID:9687012 | involved in, IEA
- THO1 (nuclear matrix protein-like protein): acts upstream of or within, IGI with EIN3 PMID:27329222
- TRP1: acts upstream of or within, IMP PMID:19567478
- XCT (XAP5 family protein): acts upstream of or within, IMP PMID:21163961

Genes annotated directly: involved in, IEA (20):
- ABR1 (Integrase-type DNA-binding superfamily protein)
- AT2G33710 (Integrase-type DNA-binding superfamily protein)
- AT5G07310 (Integrase-type DNA-binding superfamily protein)
- AT5G43410 (Integrase-type DNA-binding superfamily protein)
- AT5G51190 (Integrase-type DNA-binding superfamily protein)
- AT5G61590 (Integrase-type DNA-binding superfamily protein)
- AT5G61890 (Integrase-type DNA-binding superfamily protein)
- EIN4 (Signal transduction histidine kinase, hybrid-type, ethylene sensor)
- ERF-1 (ethylene responsive element binding factor 1)
- ERF104 (ethylene response factor 104)
- ERF110 (ethylene response factor 110)
- ERF71 (Integrase-type DNA-binding superfamily protein)
- ERS1 (ethylene response sensor 1)
- ERS2 (ethylene response sensor 2)
- ETR2 (Signal transduction histidine kinase, hybrid-type, ethylene sensor)
- RAP2.12 (uncharacterized protein)
- RAP2.2 (uncharacterized protein)
- RAP2.6 (uncharacterized protein)
- Rap2.6L (uncharacterized protein)
- RRTF1 (redox responsive transcription factor 1)

Further genes annotated to more specific terms (5):
- MYB72 (myb domain protein 72)
- MKK3 (mitogen-activated protein kinase kinase 3)
- GLIP1 (GDSL lipase 1)
- BGLU42 (beta glucosidase 42)
- ETR1 (Signal transduction histidine kinase, hybrid-type, ethylene sensor)

GO term: ethylene-activated signaling pathway
The series of molecular signals generated by the reception of ethylene (ethene, C2H4) by a receptor and ending with modulation of a cellular process, e.g. transcription.
Identifier: GO:0009873
Synonyms: ethene mediated signalling pathway
Parent terms: is a phosphorelay signal transduction system; is a hormone-mediated signaling pathway; part of cellular response to ethylene stimulus
Child terms with annotated genes: induced systemic resistance, ethylene mediated signaling pathway (4); jasmonic acid and ethylene-dependent systemic resistance, ethylene mediated signaling pathway (3)
